Organism: Candida tropicalis MYA-3404
Source: Gene Ontology annotations
Aspect: biological process
Evidence codes: IEA electronic annotation

Genes annotated directly: acts upstream of or within, IEA (4):
ARG1 ARG5,6 ECM42 ARG4

GO term: L-arginine biosynthetic process
The chemical reactions and pathways resulting in the formation of arginine, 2-amino-5-(carbamimidamido)pentanoic acid.
Identifier: GO:0006526
Synonyms: arginine anabolism; arginine biosynthesis; arginine formation; arginine synthesis
Parent terms: is a arginine metabolic process; is a glutamate family amino acid biosynthetic process
